Transcription factor: ZNF717 (zinc finger protein 717)
Species: Homo sapiens
Database: ChEA3 tissue library, breast
Content: genes co-expressed with the factor in samples of this tissue

Co-expressed genes (300):
PDZD9, TBCK, RP11-428L21.2, OPRM1, FAM227A, EFCAB6, C12orf60, PROX2, UNC13C, ZNF33CP, AC008072.1, APOL4, IMPG2, MRPL49P1, CCDC169, ZNF649, HTN1, FOXD4L5, STK33, RP1L1, TMEM45A, CTD-2158P22.1, ANKRD20A19P, LRRC49, FGF13,
AP002962.1, ZNF519, TOGARAM2, CYB5R4, LHFPL5, INO80C, EPPIN, UNC80, RSU1P2, TCAF2, ARHGAP15, ERVW-1, CFAP69, ANKRD36BP2, LCLAT1, ODF2L, GLIPR1L2, LDHAL6CP, FGGY, TECRL, CORIN, ZNF540, ZNF670-ZNF695, CCDC122, TMEM212,
TCTN1, DYNAP, TEX11, EYS, RP11-574M7.1, CCDC125, ATP10B, MORC4, AL023806.1, TIGD1, AC092651.1, KLRD1, B4GALNT2, DNAH6, ANKRD20A8P, CAPS2, ZKSCAN5, BLOC1S6, WDPCP, POC1B, KCNV1, PARP15, RP11-241F15.3, RP11-749H20.3, CLN5,
OR11A1, CDC27P1, DELEC1, CTD-2311M21.2, SYCP1, CYP46A1, ZSCAN30, ANKRD20A3P, GADL1, SHPRH, ALG11, SULT1B1, TMEM182, KATNAL2, CECR7, RPS4XP5, FAM153B, CCDC30, CHMP1B2P, PGBD2, ASB3, TIPE1, ZNF562, ABCC9, FAM241A,
TMC2, ST8SIA5, FTO, CCDC171, ADAM32, RP11-504P24.3, RP11-153M7.3, TBC1D32, TSPAN19, FBXO15, ACSM2A, ZNF781, UGT8, FBXL2, HMBOX1, CMSS1, MRPS31P5, SLC2A5, OPHN1, FSIP2, RP11-32B5.5, ROCK1P1, UBE2Q2P1, PPIP5K2, RP11-319C21.1,
LINC00680, ZNF678, CCDC144A, TEX9, AL031664.1, RP11-169L17.3, CYB5R5, KPNA5, POFUT3, KCNH5, ORC4, ZNF471, PLEKHA5, CCDC148, MIPOL1, PUS7L, BTN3A1, GABRB2, PATE4, ITPRID1, USP33, GJA6P, SPATA6L, ZNF225, RP6-43L17.1,
SLC14A2, RP1-153P14.3, ADCY2, ZNF273, PCDHA4, EFCAB3, RGR, KRTAP24-1, AC125232.1, LINC00933, MMAA, CYSLTR1, ARHGEF9, RP11-550A9.1, UBE2Q2P16, AC007238.1, RP11-484L7.2, GRAMD4P5, CST9LP1, RP4-635A23.4, AHCYP3, AC110299.5, GSG1, RP11-241K18.2, GDAP1L1,
RP11-136I14.3, RBM22P13, GDPD1, CDY1, RPL21P116, USP47, AKR1B15, ATP9B, GIMD1, FRK, TTC34, AC073333.1, BCO2, FCRL5, RP11-810O3.2, XKR9, CDK4P1, ANKLE1, CTD-2017C7.3, C4orf36, AL354822.1, TMEM236, RPL12P34, IGHV1-14, UBQLN4P2,
MYLK3, UGGT2, KCNA1, ZNF445, RP11-346E8.1, GAPDHP75, TPH2, HTN3, IGFL4, ACSM2B, RP11-214J9.1, NEDD4, ZNF652P1, CSRNP3, UTS2B, TSACC, CAV2, SNRPCP1, HELB, XRCC2, TPTEP1, AC000367.1, PLEKHM3, CFAP92, ZNF680P1,
ZNF493, GALR1, FER, THAP6, PLCD4, RP1-37E16.12, ZC3H11D, ZNF37BP, CACNB4, TBX6, RP11-167N24.3, C8orf34, RPAP2, ZNF280D, RP11-358N4.5, IGLL3P, SHCBP1L, POU5F2, FPGT-TNNI3K, RP11-192M23.1, WASHC2FP, POLR1HASP, CHP2, CA5B, RPL7AP58,
ATP5F1AP10, NOPCHAP1, OTOA, CRYBB2P1, WTIP, PABPC1P5, RP11-144G6.13, ATXN3, PCSK5, EEPD1, LRTM3, AC013470.6, RP11-1037D22.1, DCC, C4BPB, OLA1P3, FCRL3, CTD-2151A2.3, CCDC90B, CTD-2290C23.1, RP11-47I22.4, AC098828.3, MYOM3, ARHGAP28, ZNF480,
SRSF12, PXYLP1, RP11-328C8.2, HERC2P8, GRM1, RP11-313J2.1, SLCO6A1, AC009969.1, TEX35, ALG9, SLC6A20, FMO5, RDH16, TMEM150B, AL596220.1, AC024560.3, KCTD10P1, CTD-2194M22.1, RP11-448K10.1, REC8, MTND4LP25, RP11-843B15.1, HERC2P5, MCF2L2, RP11-417J1.3
